Organism: Homo sapiens
Source: Harmonizome dataset HMDB Metabolites of Enzymes
Set type: metabolite
Association: protein-metabolite associations by manual literature curation
Measurement: association by literature curation

Genes (77):
LYPLA2, PLB1, PLSCR3, PLA2G5, PLD3, LRAT, ATP10A, PLA2G12B, SGMS1, PNPLA6, LPCAT2, ATP10B, PLA2G2E, PLA2G2F, PLA2G12A, PLSCR5, PLA2G10, PITPNM3, ARFGAP1, PITPNB, PLSCR2, SGMS2, SCGB1A1, PLA2G2D, BDH1,
ATP8B2, PLA2G4E, PLD6, PCYT1A, PEBP1, PLA2G2A, PLSCR1, ATP9A, PLSCR4, ATP8A1, APOA5, ATP11B, PITPNM1, PLD1, LPCAT1, PLA2G4B, PCTP, LYPLA1, PLA2G3, CLC, PLCD3, ATP8B4, ATP10D, LCAT, CEPT1,
ATP8B1, PEBP4, PLA2G4A, CHPT1, PITPNM2, PLA2G2C, PLD2, PLD4, PTDSS1, PCYT1B, PITPNA, LPCAT3, PLA2G15, ATP8B3, PEMT, ATP8A2, PLA2G4F, PLA2G4C, PLA2G4D, ATP11A, ATP11C, CHKA, PLA2G6, PLA2G1B, PLTP,
ABCB4, MOGAT2

Gene list: PC(15:0/22:2(13Z,16Z))
Link: http://www.hmdb.ca/metabolites/HMDB07954
